regulation of neuroblast migration
Caenorhabditis elegans, Gene Ontology annotations

Any process that modulates the frequency, rate or extent of neuroblast migration.

Identifier: GO:0061853
Parent terms: is a regulation of cell migration
Regulates: regulates neuroblast migration
Aspect: biological process
Evidence codes: IMP mutant phenotype

Genes annotated directly (1):
- pop-1 (Protein pop-1): involved in, IMP (results in movement of Q lineage cell) PMID:10952315
